Organism: Homo sapiens
Source: INOH, ConsensusPathDB

Genes (27):
GAD1, CPS1, ALDH1B1, ALDH7A1, GAD2, ALDH4A1, GCLM, GSR, ALDH1A1, GLUD1P5, GPT2, ALDH2, GLS, CAD, QARS1, ALDH9A1, ALDH5A1, GLS2, ABAT, GPT, EPRS1, GLUD2, GLUL, GCLC, ALDH3A2,
GSS, GLUD1

Pathway: Glutamate Glutamine metabolism
